Disease: congenital myasthenic syndrome 1A
Species: Danio rerio
Database: Alliance of Genome Resources disease annotations
Description: A congenital myasthenic syndrome characterized by predominantly autosomal dominant inheritance of defects in postsynaptic neuromuscular junctions and early-onset progressive muscle weakness that has material basis in mutation in the CHRNA1 gene on chromosome 2q.
Identifier: DOID:0110663
Synonyms: CMS1A; congenital myasthenic syndrome 1A, slow-channel; congenital myasthenic syndrome, postsynaptic slow-channel
Parent terms: is a autosomal dominant disease; is a congenital myasthenic syndrome
Evidence codes: IEA electronic annotation

Associated genes (2):
- cast (calpastatin): implicated via orthology, IEA based on CAST (Hsa)
- chrna1 (cholinergic receptor nicotinic alpha 1 subunit): implicated via orthology, IEA based on CHRNA1 (Hsa)
